cytoplasmic dynein complex (GO:0005868)
Caenorhabditis elegans, WormEnrichr library GO Cellular Component GeneRIF Predicted zscore

Set type: genes predicted for the term from their co-expression with genes already linked to it

Genes (200):
ama-1, ani-1, apc-1, apc-17, apr-1, aspm-1, athp-1, athp-2, atl-1, atm-1, attf-3, B0511.12, bltp-2, bmk-1, btf-1, C09D4.4, C28A5.1, C28A5.2, C30G12.6, C32D5.10, C49F5.6, C50B6.3, capg-1, ccep-97, CD4.8,
cdc-5L, cec-6, cfp-1, cip-2A, citk-2, cku-70, clk-2, cmtr-1, cpsf-1, crml-1, cyk-4, D1044.6, dcr-1, ddx-19, dna-2, dnsn-1, dpy-28, drp-1, drsh-1, duo-1, duo-3, ecps-1, emb-5, etc-1, evl-14,
F01G4.4, F25G6.9, F33E11.3, F54B3.1, gcn-2, gex-3, gldr-2, glh-3, glp-1, gon-4, gsox-1, hcf-1, hcp-1, hcp-2, hcp-4, hcp-6, herd-1, heri-1, him-1, him-17, hira-1, hrpk-2, hsr-9, htp-3, hum-2,
icp-1, imb-2, ints-1, ints-2, ints-7, isw-1, klp-18, klp-19, let-363, let-711, let-99, lex-1, lin-13, lin-35, lin-49, lin-5, M04F3.5, mat-1, mcm-2, mcm-3, mcm-7, mel-28, mep-1, mes-4, met-2,
mip-2, mog-1, morc-1, mre-11, msh-2, msh-6, mtk-1, mtr-4, mus-101, mut-7, nefr-1, nfi-1, nmy-2, nop-1, npp-10, npp-14, npp-15, npp-21, npp-3, npp-5, npp-6, orc-4, par-3, par-4, parg-1,
pid-2, pid-5, pig-1, plk-1, pold-1, pole-1, polq-1, prg-1, prp-8, R119.1, R11D1.1, rad-50, rga-3, rgr-1, rif-1.1, rig-4, rmh-1, rod-1, rpb-2, rpn-2, rrf-3, rtel-1, sas-1, scc-1, scc-2,
scc-3, sep-1, set-9, sftb-1, sin-3, smc-3, smc-4, smc-5, smc-6, smgl-2, snpc-4, snrp-200, soap-1, spd-5, spdl-1, spt-16, spt-5, srgp-1, syf-1, syf-3, T16G12.6, T24B8.7, T26A5.2, tbcd-1, tbck-1,
teg-4, tftc-3, thoc-1, tim-1, top-2, tpp-2, tra-2, trr-1, ubq-1, ubr-1, ubr-4, ubr-5, ulp-2, unc-40, unc-71, wapl-1, wrn-1, xpo-1, Y48G1C.8, Y53F4B.9, Y77E11A.7, ythc-2, zen-4, zyg-12, zyg-9
